Organism: Xenopus tropicalis
Source: Gene Ontology annotations
Aspect: cellular component
Evidence codes: IEA electronic annotation

Genes annotated directly (3):
- scnn1b: part of, IEA
- scnn1g: part of, IEA
- scnn1a: part of, IEA

Further genes annotated to more specific terms (22):
- cacna1a
- cacna1b
- cacna1c
- cacna1e
- cacna1f
- cacna1s
- grik1 (glutamate receptor, ionotropic, kainate 1)
- grik2 (glutamate receptor, ionotropic, kainate 2)
- grik3 (glutamate receptor, ionotropic, kainate 3)
- grik4 (glutamate receptor, ionotropic, kainate 4)
- grik5 (glutamate receptor, ionotropic, kainate 5)
- LOC100496654 (uncharacterized LOC100496654)
- scn1a
- scn1b
- scn2a
- scn2b
- scn3a
- scn3b
- scn4a
- scn4b
- scn5a
- scn8a

GO term: sodium channel complex
An ion channel complex through which sodium ions pass.
Identifier: GO:0034706
Parent terms: is a cation channel complex
Child terms with annotated genes: voltage-gated sodium channel complex (17); kainate selective glutamate receptor complex (5)
